Organism: Rattus norvegicus
Source: DrugCentral

Targets (5):
- Adra1a (adrenoceptor alpha 1A): pIC50 7.62; gpcr
- Adra1b (adrenoceptor alpha 1B): pKi 7.022; gpcr
- Htr1a (5-hydroxytryptamine receptor 1A): pIC50 6.12; gpcr
- Htr1b (5-hydroxytryptamine receptor 1B): pKi 6.201; gpcr
- Pgrmc1 (progesterone receptor membrane component 1): pKi 6.733; membrane receptor

Compound: astemizole
